# pharyngeal gland cell

Organism: Caenorhabditis elegans
Source: WormBase anatomy annotations
Further genes annotated only to more specific terms: 508

secretory gland cell of the pharynx

Genes expressed here (35):
- atf-6 (Transcription factor atf-6 homolog): WBPaper00029055
- B0507.1 (EB domain-containing protein): WBPaper00032277; WBPaper00033118
- cls-3 (Protein CLASP-3): WBPaper00002318
- cpi-2 (Cystatin cpi-2): WBPaper00027761
- cpl-1 (Cathepsin L-like): WBPaper00005099
- F56B6.6 (CC domain-containing protein): WBPaper00027104 | enriched, WBPaper00065841
- hut-1 (UAA transporter): WBPaper00032977
- ilys-6 (Invertebrate-type lysozyme 6): WBPaper00049981 | enriched, WBPaper00065841
- myo-2 (Myosin-2): WBPaper00002011
- nas-12 (Zinc metalloproteinase nas-12): WBPaper00006525; WBPaper00035910
- nas-5 (Zinc metalloproteinase nas-5): WBPaper00035910 | enriched, WBPaper00065841
- nhr-47 (Nuclear hormone receptor family member nhr-47): uncertain, WBPaper00029055
- nhr-48 (Nuclear hormone receptor family member nhr-48;Nuclear receptor domain-containing protein): WBPaper00006412
- nhr-60 (Nuclear hormone receptor family member nhr-60): WBPaper00030774
- nstp-4 (UDP-N-acetylglucosamine/UDP-N-acetylgalactosaminetransporter nstp-4): WBPaper00006525; WBPaper00030855 | enriched, WBPaper00065841
- paqr-1 (Adiponectin receptor protein 1;Progestin and adipoQ receptor-like protein 1): WBPaper00039827
- peb-1 (FLYWCH-type zinc finger-containing protein peb-1): WBPaper00004526
- pezo-1 (Piezo-type mechanosensitive ion channel component 1): WBPaper00062168; WBPaper00062438
- pha-4 (Defective pharyngeal development protein 4): WBPaper00003068 | enriched, WBPaper00065841
- phat-1 (ShKT domain-containing protein): WBPaper00032277
- phat-3 (ShKT domain-containing protein): WBPaper00024440; WBPaper00032277 | enriched, WBPaper00065841
- phy-4 (Fe2OG dioxygenase domain-containing protein): WBPaper00031524 | enriched, WBPaper00065841
- pps-1 (Sulfate adenylyltransferase): WBPaper00027123 | enriched, WBPaper00065841
- pqn-75 (Basic proline-rich protein;Basic proline-rich protein-like;Prion-like-(Q/N-rich)-domain-bearing protein): enriched, WBPaper00065841 | partial, WBPaper00053071
- pst-1 (Adenosine 3'-phospho 5'-phosphosulfate transporter 1): WBPaper00035477 | enriched, WBPaper00065841
- pst-2 (Adenosine 3'-phospho 5'-phosphosulfate transporter 2): WBPaper00036358 | enriched, WBPaper00065841
- rbm-26 (C3H1-type domain-containing protein;RRM domain-containing protein): WBPaper00006525; WBPaper00030963
- rcan-1 (Calcipressin-like protein): WBPaper00005829
- smf-1 (NRAMP-like transporter smf-1): uncertain, WBPaper00035485
- sms-1 (Phosphatidylcholine:ceramide cholinephosphotransferase 1): WBPaper00050246
- srf-3 (UDP-galactose/UDP-N-acetylglucosamine transporter srf-3): WBPaper00024246
- srh-269 (Serpentine Receptor, class H): WBPaper00053510
- tat-2 (Phospholipid-transporting ATPase): WBPaper00032240 | enriched, WBPaper00065841
- unc-75 (RRM domain-containing protein): WBPaper00006029
- vav-1 (Protein vav;Protein vav-1): WBPaper00026850

Genes expressed here: WBPaper00006525 (50):
- dhc-1 (Dynein heavy chain, cytoplasmic)
- rpl-12 (Large ribosomal subunit protein uL11)
- moc-1 (MoaB/Mog domain-containing protein)
- ubc-3 (UBC core domain-containing protein;UBIQUITIN_CONJUGAT_2 domain-containing protein)
- nlr-1 (Neurexin like receptor 1)
- sams-3 (putative S-adenosylmethionine synthase 3)
- Y41D4A.4 (Transmembrane 9 superfamily member)
- dog-1 (Helicase ATP-binding domain-containing protein)
- tars-1 (Threonine--tRNA ligase, cytoplasmic;threonine--tRNA ligase)
- F53B1.2 (Sphingomyelin synthase-related 1)
- ntfc-1 (Cytosolic purine 5'-nucleotidase)
- xpf-1 (DNA repair endonuclease XPF)
- copd-1 (putative coatomer subunit delta)
- mct-6 (Major facilitator superfamily (MFS) profile domain-containing protein)
- aat-1 (Large neutral amino acids transporter small subunit 1)
- Y54F10AL.1 (GDT1 family protein)
- spot-1 (Putative methyltransferase spot-1)
- myrf-1 (Myelin regulatory factor homolog 1, N-terminal)
- snx-1 (PX domain-containing protein)
- bltp-3B (Chorein N-terminal domain-containing protein)
- rpl-34 (Large ribosomal subunit protein eL34)
- ckb-2 (Choline kinase B2)
- F26A1.8 (Membrane transporter protein)
- sel-9 (Suppressor/enhancer of lin-12 protein 9)
- cct-4 (T-complex protein 1 subunit delta)
- copb-1 (Coatomer subunit beta)
- ttc-4 (Cns1/TTC4 wheel domain-containing protein)
- pbrm-1 (Bromo domain-containing protein;HMG box domain-containing protein)
- aagr-3 (Glucosidase II subunit alpha)
- tag-96 (GHMP kinase C-terminal domain-containing protein;Galactokinase)
- hgap-2 (Ral GTPase-activating protein subunit alpha/beta N-terminal domain-containing protein;Rap-GAP domain-containing protein)
- C23H4.6 (AAA_23 domain-containing protein;RecF/RecN/SMC N-terminal domain-containing protein)
- rer-1 (Protein RER1 homolog)
- npp-15 (Nuclear pore complex protein 15)
- mig-23 (Nucleoside-diphosphatase mig-23)
- maea-1 (E3 ubiquitin-protein transferase MAEA)
- hsp-3 (Heat shock 70 kDa protein C)
- let-754 (Adenylate kinase)
- C38H2.2 (Glycoprotein-N-acetylgalactosamine 3-beta-galactosyltransferase 1)
- uggt-1 (UDP-Glucose Glycoprotein glucosylTransferase)
- tsn-1 (Staphylococcal nuclease domain-containing protein 1)
- adah-1 (adenosine deaminase)
- cav-2 (Caveolin-2)
- fbxc-20 (F-box C protein)
- pdi-6 (Protein disulfide-isomerase A6 homolog)
- tap-1 (TGF-beta-activated kinase 1 and MAP3K7-binding protein 1)
- Y76B12C.3 (Selenoprotein F;Selenoprotein F/M domain-containing protein)
- clp-9 (Calpain catalytic domain-containing protein;RanBP2-type domain-containing protein)
- tbb-2 (Tubulin beta-2 chain)
- erp-44.1 (Thioredoxin domain-containing protein)

Genes expressed here: WBPaper00006525 | enriched, WBPaper00065841 (9):
B0280.7 frl-1 H27A22.1 hlh-6 nhr-112 nhr-50 samt-1 srr-6 ttc-36

Genes expressed here: WBPaper00032329 (5):
mir-252, mir-53, let-7, lin-4, mir-71

Genes expressed here: WBPaper00041256 (4):
nhr-108, Y47D3A.14, F54F11.1, ucr-2.3

Genes expressed here: WBPaper00041256 | enriched, WBPaper00065841 (8):
- F15D4.4 (Peptidase C1A papain C-terminal domain-containing protein)
- kin-36 (Protein kinase domain-containing protein)
- M04G7.1 (ShKT domain-containing protein)
- phat-8 (ShKT domain-containing protein)
- pqn-25 (Prion-like-(Q/N-rich) domain-bearing protein 25)
- sams-4 (putative S-adenosylmethionine synthase 4)
- scl-5 (SCP domain-containing protein)
- Y62F5A.9 (uncharacterized protein)

Genes expressed here: WBPaper00048469 (10):
- tbb-1 (Tubulin beta chain)
- ric-4 (Synaptosomal-associated protein)
- unc-108 (Ras-related protein Rab-2)
- nsf-1 (Vesicle-fusing ATPase)
- unc-11 (Phosphatidylinositol-binding clathrin assembly protein unc-11)
- snt-1 (C2 domain-containing protein;Synaptotagmin-1)
- snb-1 (Synaptobrevin-1)
- syd-2 (Liprin-alpha)
- unc-64 (Syntaxin-1A homolog)
- rgef-1 (Ras guanyl-releasing protein 3)

Genes expressed here: enriched, WBPaper00065841 (288):
abf-2, abf-5, acr-7, aman-3, atln-2, B0310.6, best-9, bli-5, bre-1, C06B8.7, C06C3.7, C06E1.7, C07A4.3, C13B4.1, C14B1.2, C15H9.11, C17H11.1, C18D4.12, C18E9.9, C25E10.8, C25H3.15, C30F2.2, C30G12.10, C32H11.11, C37C3.12,
C43F9.4, C43F9.5, C50B8.4, C50F2.7, C52B9.8, C54C8.8, C54D10.3, C55A1.6, cdd-1, ceh-53, ceh-6, cest-12, cky-1, clc-4, clec-187, clec-196, clec-21, clec-89, cpn-4, cpt-6, cutl-22, cyp-33E2, D1044.7, dbd-10, dbd-12,
dct-16, dmd-4, dnj-27, dod-6, egg-5, ergi-1, F07C3.3, F07C4.6, F08A8.5, F08B12.4, F08D12.2, F08D12.3, F08G2.5, F09F9.3, F13E9.9, F14F9.6, F15A4.5, F16B3.2, F20A1.6, F21D9.1, F21E9.2, F23H11.7, F23H12.3, F26F2.8, F28C12.6,
F28F5.4, F35A5.2, F35C11.6, F38B6.3, F41G3.10, F41G3.19, F41G3.20, F41G3.21, F41H10.5, F46B6.4, F48G7.10, F53A9.9, F53G2.1, F54D1.6, F55A4.7, F56H6.13, F56H6.2, F58D5.3, F59A3.13, F59B10.3, fbxb-102, fbxb-111, fbxb-66, fip-2, fnip-2,
frm-2, fut-1, fut-6, glam-4, gly-10, gly-11, gly-15, gst-39, gtnt-24, gtnt-28, gtnt-44, H09F14.1, H12D21.6, hex-2, hlh-2, hpo-15, hpo-38, hsp-16.20, hsp-43, idpp-13, idpp-6, igeg-2, inx-3, irx-1, K04A8.1,
K07A1.17, K08C7.1, K08D8.12, K08D8.6, K09C8.9, K12H6.12, lam-3, latd-1, lbp-5, lec-10, lec-6, lgc-12, lgc-50, lgx-1, lhfp-4, lido-17, linc-113, linc-45, lmd-4, lmd-5, lron-1, lron-2, lys-8, M01A8.1, M163.8,
mfsd-10, msrp-7, mtig-1, nas-25, nep-12, nex-2, nhr-170, nhr-183, nhr-195, nhr-199, nhr-201, nhr-83, nhr-98, npr-41, nsph-1.2, nstp-6, oac-22, oac-48, oac-49, oac-52, oac-58, pals-34, pcs-1, phat-2, phat-4,
phat-5, phat-6, phat-7, pqn-29, pqn-35, pqn-8, pqn-88, pros-1, pugs-10, R03G8.3, R05G6.9, R06F6.14, R07B7.6, R07E3.7, R08F11.7, R09H10.2, R12E2.8, rabr-2, rsef-1, sams-5, scl-14, scl-24, scl-25, scl-3, scl-6,
scl-7, skr-21, sma-2, smex-1, smex-2, smrn-1, spi-2, spin-2, src-2, srg-17, srj-35, srlf-12, srlf-30, srlf-31, srlf-32, srlf-4, srr-2, sshk-1, strt-10, sym-2, syx-2, T02E9.5, T03D8.8, T05A10.6, T05C1.5,
T05H4.15, T06G6.4, T09A12.1, T11F8.12, T19H12.15, T20B5.2, T20G5.15, T20G5.8, T25D3.3, T25E4.2, T26E4.3, tag-120, tbc-19, tmd-2, tpst-2, tre-4, trf-1, trpa-1, tsp-13, tsp-3, ttn-1, ttr-26, ttr-29, uda-1, ugt-59,
ugtp-1, W02B8.1, W02G9.4, W04B5.3, W04G5.8, W06F12.2, W09C3.3, W10C4.1, W10C8.6, wrt-3, Y110A2AL.2, Y110A2AL.3, Y110A2AL.9, Y24F12A.3, Y24F12A.4, Y37F4.8, Y40H7A.4, Y41C4A.11, Y43F8B.3, Y47D9A.5, Y50D4A.10, Y50E8A.5, Y51H7C.10, Y52B11A.4, Y55F3AM.11,
Y57G11A.5, Y73F8A.35, Y7A5A.11, Y82E9BR.6, Y8A9A.2, Y9D1A.1, Y9D1A.2, zeel-1, ZK1053.3, ZK1055.2, ZK622.4, ZK863.8, ztf-2

Identifier: WBbt:0005788
Parent terms: is a gland cell; is a pharyngeal cell
Child terms with annotated genes: g2 (558); g1 (496)
